GO term: behavioral response to ethanol
Species: Drosophila melanogaster
Database: Gene Ontology annotations
Description: Any process that results in a change in the behavior of an organism as a result of an ethanol stimulus.
Identifier: GO:0048149
Synonyms: behavioural response to ethanol
Parent terms: is a adult behavior; part of response to ethanol
Aspect: biological process
Evidence codes: IBA biological aspect of ancestor; IMP mutant phenotype; NAS non-traceable author statement; TAS traceable author statement

Genes annotated directly (57):
- AcCoAS (Acetyl Coenzyme A synthase): involved in, IMP PMID:19951294
- Adh (Alcohol dehydrogenase): involved in, IMP PMID:12486199
- Agpat2 (1-Acylglycerol-3-phosphate O-acyltransferase 2): involved in, IMP PMID:19951294
- Akap200 (A kinase anchor protein 200): involved in, IMP PMID:19951294
- amn (amnesiac): involved in, IMP PMID:12486199
- apt (apontic): involved in, IMP PMID:23447613
- Arf6 (ADP ribosylation factor 6): involved in, IMP PMID:23223291
- Arfip (Arfaptin): involved in, IMP PMID:23223291
- Atat (alpha-tubulin acetylase): involved in, IMP PMID:19951294
- Bacc (Bacchus): involved in, IMP PMID:23142736
- CASK (CASK): involved in, IMP PMID:23145041
- ccb (central complex broad): involved in, IMP PMID:11086999
- CG17734 (uncharacterized protein): involved in, IMP PMID:19951294
- cher (cheerio): involved in, IMP PMID:18435628
- Crz (Corazonin): involved in, IMP PMID:23447613; IMP PMID:24489834
- CrzR (Corazonin receptor): involved in, IMP PMID:24489834
- dlg1 (discs large 1): involved in, IMP PMID:23145041
- dnc (dunce): acts upstream of, IMP PMID:28076795
- DopEcR (Dopamine/Ecdysteroid receptor): involved in, IMP PMID:28824387
- dpr9 (defective proboscis extension response 9): involved in, IMP PMID:19951294
- Egfr (Epidermal growth factor receptor): involved in, IMP PMID:19464045
- Fas2 (Fasciclin 2): involved in, TAS PMID:11703918; TAS PMID:12490253
- Gbs-70E (Glycogen binding subunit 70E): involved in, IMP PMID:19951294
- Gclm (Glutamate-cysteine ligase modifier subunit): involved in, IMP PMID:18435628
- geko (geko): involved in, IMP PMID:10992166
- hang (hangover): acts upstream of, IMP PMID:28076795 | involved in, IMP PMID:16094367
- homer (homer): involved in, IMP PMID:17460067
- hppy (happyhour): involved in, IMP PMID:19464045
- Jhe (Juvenile hormone esterase): involved in, IMP PMID:19951294
- Kdm3 (Lysine demethylase 3): acts upstream of, IMP PMID:28940624
- Kdm5 (Lysine demethylase 5): acts upstream of, IMP PMID:28940624
- klg (klingon): involved in, IMP PMID:18435628
- kra (krasavietz): involved in, IMP PMID:18435628
- moody (moody): involved in, IMP PMID:16213219
- mura (murashka): involved in, IMP PMID:18435628
- Nmdar1 (NMDA receptor 1): involved in, IMP PMID:23145041
- NO66 (Nucleolar protein 66): acts upstream of, IMP PMID:28940624
- Orco (Odorant receptor co-receptor): involved in, IMP PMID:19951294
- Pka-R2 (Protein kinase, cAMP-dependent, regulatory subunit type 2): involved in, IMP PMID:10781603; NAS PMID:11715043; TAS PMID:12490253
- pum (pumilio): involved in, IMP PMID:18435628
- pxb (pxb): involved in, IMP PMID:18435628
- rho (rhomboid): involved in, IMP PMID:18435628; IMP PMID:19464045
- rl (rolled): involved in, IMP PMID:19464045
- rogdi (rogdi): involved in, IMP PMID:18435628
- rut (rutabaga): involved in, IMP PMID:12486199
- S (Star): involved in, IMP PMID:19464045
- scb (scab): involved in, IMP PMID:19951294
- Shmt (Serine hydroxymethyl transferase): involved in, IMP PMID:19951294
- Sirt1 (Sirtuin 1): involved in, IMP PMID:19951294
- spi (spitz): involved in, IMP PMID:19464045
- Spn27A (Serpin 27A): involved in, IMP PMID:19951294
- Syn (Synapsin): involved in, IMP PMID:15255973
- Tbh (Tyramine beta hydroxylase): involved in, IMP PMID:11086999; TAS PMID:12490253; IBA
- Tdc1 (Tyrosine decarboxylase 1): involved in, IMP PMID:19951294
- vap (vacuolar peduncle): involved in, IMP PMID:11086999
- Vrp1 (Verprolin 1): involved in, IMP PMID:19951294
- vsg (visgun): involved in, IMP PMID:18435628
